malate-aspartate shuttle
Sus scrofa, Gene Ontology annotations

The process of transferring reducing equivalents from NADH in the cytosol to the mitochondria via malate. Cytosolic aspartate aminotransferase converts aspartate to oxaloacetate, and cytosolic malate dehydrogenase uses NADH to convert oxaloacetate to malate in the cytosol; the malate-alpha-ketoglutarate carrier then transports the malate into the mitochondria where mitochondrial malate dehydrogenase uses NAD to convert malate back to oxaloacetate; the electrons on the reduced NADH are then available for use in the electron transport chain; mitochondrial aspartate aminotransferase converts oxaloacetate to aspartate, and the glutamate-aspartate carrier transports the aspartate back to the cytosol to complete the cycle.

Identifier: GO:0043490
Synonyms: malate aspartate shuttle; malate/aspartate shuttle; malate:aspartate shuttle
Parent terms: is a NAD+ metabolic process
Aspect: biological process
Evidence codes: IBA biological aspect of ancestor; IEA electronic annotation

Genes annotated directly (7):
- GOT1 (glutamic-oxaloacetic transaminase 1): involved in, IEA
- GOT2 (glutamic-oxaloacetic transaminase 2): involved in, IEA
- MDH1 (malate dehydrogenase 1): involved in, IBA
- MDH2 (malate dehydrogenase 2): involved in, IEA
- SLC25A12 (solute carrier family 25 member 12): involved in, IBA; IEA
- SLC25A13 (solute carrier family 25 member 13): involved in, IBA; IEA
- SLC25A22 (solute carrier family 25 member 22): involved in, IBA
